NR6A1 (nuclear receptor subfamily 6 group A member 1)
Homo sapiens, ChEA3 tissue library, circulatory

Content: genes co-expressed with the factor in samples of this tissue

Co-expressed genes (300):
AICDA POU2F3 CTSW TDRD12 FAM76A KLK11 BCL2L14 SLC7A9 C10orf67 CNDP1 RP11-34P1.1 MIXL1 AC005176.2 RP11-15G8.1 DLX6 CCNB3P1 RP11-643G16.4 CRIPTO3 STK31 KCNJ16 LIN52 RPL23AP87 BSND NOS2P3 KCNG4
ABC7-42418200C9.1 LLNLF-187D8.1 PNPLA1 PCDHA5 RP11-480I12.9 CTC-479C5.12 PLD5 NOG CNR2 KB-1980E6.2 TTC22 AC073055.2 ZNF280B EFCAB11 AZU1 CHST5 EIF3EP2 SLC3A1 CTD-2369P2.10 IBA57 PCDHB1 PGBD5 OR51E2 RP11-492D6.3 TBX6
CTD-2521M24.4 FFAR2 TTLL2 ZNF114 RP1-296G17.3 RP11-484L7.1 ADD2 HOMER2 CIROZ TTPA ANKS1B EIF5AP2 MTHFD2P1 GJD2 KCNH6 KCNJ14 UNGP1 GGT6 METTL2A TPM4P1 SIX3 FUT2BP SLC35F1 RIPPLY3 AFMID
ARHGEF26 SLC60A2P1 MS4A10 GSDMA MIX23 AC002429.5 NEK8 PER2 RP11-503N18.5 PPIL6 PDZD7 GEMIN6 SLC25A45 RP11-791G16.2 CRB1 CYP3A43 CDHR4 SYT12 DDX25 AC013474.4 LYPD5 MED12L AARS1P1 ABC12-47043100G14.2 ABHD17AP7
AC003958.6 AC004062.2 AC004866.1 AC005040.3 AC005042.1 AC005176.1 AC005176.3 AC005178.1 AC005626.3 AC005741.2 AC005777.3 AC005794.1 AC006070.12 AC006133.7 AC006328.1 AC006328.9 AC006335.10 AC006390.4 AC006499.9 AC007115.3 AC007322.1 AC007322.3 AC007322.5 AC007742.3 AC007967.2
AC007967.4 AC008622.1 AC008641.1 AC008984.7 AC009161.1 LINC03052 AC009237.6 AC009477.7 AC009480.4 AC009491.1 AC009892.2 AC009947.5 AC009969.1 AC010086.5 AC010141.1 AC010141.6 AC010141.8 AC010154.2 AC010518.2 AC010518.3 AC011233.2 AC011380.1 AC012005.2 AC012075.1 AC012363.1
AC013410.2 AC013442.1 AC015818.6 AC016734.1 AC018696.4 AC018880.1 AC018902.1 AC019185.3 AC022210.1 AC023274.4 AC023274.6 AC024082.3 AC026449.1 AC027124.2 AC027124.3 AC053503.2 AC055866.1 AC062016.3 AC063956.1 AC063956.2 AC068287.1 AC069499.1 AC073130.2 AC073464.6 AC078974.2
AC087499.8 AC087651.1 AC090955.5 AC091069.1 AC091304.1 AC092170.1 AC092601.1 AC092628.3 AC097463.2 AC097499.2 AC098784.1 AC103563.3 AC103563.6 AC104581.1 AC105009.1 AC106901.1 AC112719.1 AC114755.2 AC126407.1 AC127391.3 AC133104.2 AC136616.3 AC137675.1 AC138623.1 AC171558.2
ADAM20P3 AF196972.10 AF228730.5 AF238380.8 AGPAT5P1 AL031601.4 AL049872.1 AL135842.1 AL138751.1 AL158839.1 AL162426.1 AL356135.1 AL591704.7 AL645922.1 AP000244.11 AP000350.8 AP000567.27 AP000648.3 AP000705.6 AP000859.4 AP001506.1 AP001888.1 AP006294.2 AP1B1P2 APOOP3
ARAFP1 ARAFP2 ARAFP3 ARL2BPP7 ARL2BPP8 ARL5AP1 ATP5MC1P8 ATP6V0E1P4 B3GNT2P1 BCRP9 BNIP3P31 BOD1P2 BOLA3P1 BPY2DP BRD9P1 BRK1P2 BRWD1P1 BRWD1P2 BTBD7P2 BTG4P1 BUB1P1 C1QL1P1 CDRT15P5 C2orf69P4 CALML5
CDY12P CDY13P CDY14P CDY15P CDY17P CDY19P CDY1B CDY23P CDY2B CDY5P CDY8P CDY9P CEND1P1 CFTRP3 CH17-132F21.4 CH17-184J24.2 CH17-184J24.3 CH17-184J24.4 CH17-184J24.5 CH17-212P11.6 CH17-212P11.8 CH17-220P3.1 CH17-220P3.2 CH17-220P3.3 CH17-223I5.1
CH17-223I5.10 CH17-223I5.7 CH17-333M13.2 CH17-60O17.6 CHEK2P3 CHEK2P4 CLUHP2 COX6CP8 CR753845.1 CR759815.1 CR847794.1 CRIP1P1 CRYGEP CRYGGP CST11 CST9LP2 CSTP1 CT45A8 CT45A9 CT476828.1 CT476828.10 CT476828.11 CT476828.12 CT476828.13 CT476828.14
